# ubiquitin-dependent endocytosis

Organism: Rattus norvegicus
Source: Gene Ontology annotations
Aspect: biological process
Evidence codes: IBA biological aspect of ancestor; IEA electronic annotation; ISO sequence orthology

Endocytosis of a protein that requires the substrate to be modified by ubiquitination. Several plasma membrane proteins, including cell surface permeases and some receptors, are targeted for internalization by endocytosis, and are thereafter delivered to the vacuole or lysosome, where they are degraded.

Genes annotated directly (3):
- Neurl3 (neuralized E3 ubiquitin protein ligase 3): involved in, IBA
- Ndp (norrin cystine knot growth factor NDP): acts upstream of or within, ISO
- Neurl1b (neuralized E3 ubiquitin protein ligase 1B): involved in, ISO

Genes annotated directly: involved in, IEA; ISO (4):
Cbl, Eps15, Il10ra, Lrsam1

Identifier: GO:0070086
Synonyms: ubiquitin-mediated endocytosis
Parent terms: is a endocytosis; is a protein transport; is a protein localization to organelle; is a establishment of protein localization to organelle
